# cholesterol import

Organism: Rattus norvegicus
Source: Gene Ontology annotations
Aspect: biological process
Evidence codes: IBA biological aspect of ancestor; IDA direct assay; IEA electronic annotation; ISO sequence orthology; ISS sequence or structural similarity

The directed movement of cholesterol into a cell or organelle.

Genes annotated directly (10):
- Apoa1 (apolipoprotein A1): involved in, ISO
- Card6 (caspase recruitment domain family, member 6): acts upstream of or within, ISO
- Cd36 (CD36 molecule): involved in, ISS; ISO
- Cd36l1 (CD36 molecule like 1): involved in, ISS; ISO
- Ldlr (low density lipoprotein receptor): involved in, ISO
- LOC134486712 (platelet glycoprotein 4-like): involved in, ISS; ISO
- Npc1l1 (NPC1 like intracellular cholesterol transporter 1): involved in, IDA PMID:17135346
- Scarb1 (scavenger receptor class B, member 1): involved in, IBA; ISO
- Stard4 (StAR-related lipid transfer domain containing 4): involved in, IBA; IEA; ISO
- Stard5 (StAR-related lipid transfer domain containing 5): involved in, IBA; ISO

Identifier: GO:0070508
Synonyms: cholesterol uptake
Parent terms: is a cholesterol transport
